Organism: Homo sapiens
Source: Rat Genome Database Pathway Ontology annotations
Evidence codes: EXP inferred from experiment

Genes annotated directly: EXP from SMPDB (60):
ABCC8, ABCC9, ADRB1, AGTR1, ALG10B, ATP1A1, ATP1A2, ATP1A3, ATP1A4, ATP1B1, ATP1B2, ATP1B3, ATP1B4, ATP2A2, CACNA1C, CACNA1G, CACNA1H, CACNA2D2, CACNB1, CALM1, CHRM2, DLG1, FXYD2, HCN4, ITPR1,
KCNA5, KCND3, KCNE1, KCNE2, KCNH2, KCNIP2, KCNJ11, KCNJ2, KCNJ3, KCNJ4, KCNJ5, KCNJ8, KCNK1, KCNQ1, MYLK, PLCB1, PLN, PRKACA, PRKAR1A, RYR2, SCN5A, SLC8A1, SNTA1, SNTB1, SNTB2,
TNNC1, TNNC2, TNNI1, TNNI2, TNNI3, TNNT1, TNNT2, TNNT3, TPM1, TPM2

Pathway: pindolol pharmacodynamics pathway
The pathway of pindolol-target interaction and of the biochemical or physiological responses to drug. The drug is non-selective blocker of adrenergic receptor beta. Genetic variations can cause differences in the response of the organism to the drug.
Identifier: PW:0002264
Parent terms: is a pindolol drug pathway
